# PTW/PP1 phosphatase complex

Organism: Homo sapiens
Source: Harmonizome dataset GO Cellular Component Annotations 2025
Set type: cellular component
Association: gene-cellular component associations from curated gene annotations
Measurement: association by literature curation

A protein serine/threonine phosphatase complex that contains a catalytic subunit (PPP1CA, PPP1CB or PPP1CC) and the regulatory subunits PPP1R10 (PNUTS), TOX4 and WDR82, and plays a role in the control of chromatin structure and cell cycle progression during the transition from mitosis into interphase. (Gene Ontology, GO_0072357)

Genes (7):
PPP1CB, WDR82, PPP1R12A, TOX4, PPP1CC, PPP1R10, PPP1CA

Link: http://amigo.geneontology.org/amigo/term/GO:0072357
